# bundle of His cell to Purkinje myocyte communication by electrical coupling (GO:0086054)

Organism: Mus musculus
Source: miEAA, GO Annotations indirect mature

microRNAs (17):
mmu-miR-8118, mmu-miR-7212-3p, mmu-miR-760-5p, mmu-miR-3971, mmu-miR-16-1-3p, mmu-miR-3473c, mmu-miR-330-5p, mmu-miR-466q, mmu-miR-672-3p, mmu-miR-466f-3p, mmu-miR-503-3p, mmu-miR-326-3p, mmu-miR-34b-3p, mmu-miR-1894-5p, mmu-miR-144-3p, mmu-miR-669c-3p, mmu-miR-467f
